MP_ABNORMAL_SUBPLATE_MORPHOLOGY
Mus musculus, MSigDB 2026.2.Mm, Mammalian Phenotype Ontology

any structural anomaly of the transient outer neural tube region that contains the first generated post-mitotic neurons that receive synaptic input from thalamic axons and in turn project axons to the developing cortical plate

Exact source: MP:0008440

Members (9):
Top2b, Map1b, Zbtb18, Cdk5r1, Wdfy3, Tmem94, Mapk8ip3, Dab1, Dmrta2
